positive regulation of pattern recognition receptor signaling pathway (GO:0062208)
Mus musculus, miEAA, GO Annotations indirect mature

microRNAs (6):
- mmu-miR-124-3p
- mmu-miR-1958
- mmu-miR-329-3p
- mmu-miR-362-3p
- mmu-miR-466i-3p
- mmu-miR-541-5p
